Disease: familial restrictive cardiomyopathy 1
Species: Danio rerio
Database: Alliance of Genome Resources disease annotations
Description: A restrictive cardiomyopathy that has material basis in heterozygous mutation in the TNNI3 gene on chromosome 19q13.42.
Identifier: DOID:0111425
Synonyms: RCM1; restrictive cardiomyopathy 1
Parent terms: is a restrictive cardiomyopathy
Evidence codes: IEA electronic annotation

Associated genes (6):
- tnni2a.1 (troponin I type 2a (skeletal, fast), tandem duplicate 1): implicated via orthology, IEA based on TNNI3 (Hsa)
- tnni2a.2 (troponin I type 2a (skeletal, fast), tandem duplicate 2): implicated via orthology, IEA based on TNNI3 (Hsa)
- tnni2a.3 (troponin I type 2a (skeletal, fast), tandem duplicate 3): implicated via orthology, IEA based on TNNI3 (Hsa)
- tnni2a.4 (troponin I type 2a (skeletal, fast), tandem duplicate 4): implicated via orthology, IEA based on TNNI3 (Hsa)
- tnni2b.1 (troponin I type 2b (skeletal, fast), tandem duplicate 1): implicated via orthology, IEA based on TNNI3 (Hsa)
- tnni2b.2 (troponin I type 2b (skeletal, fast), tandem duplicate 2): implicated via orthology, IEA based on TNNI3 (Hsa)
